nephron morphogenesis (GO:0072028)
Homo sapiens, miEAA, GO Annotations indirect mature

microRNAs (1):
hsa-miR-181b-5p
